Disease: extrahepatic bile duct carcinoma
Species: Mus musculus
Database: Alliance of Genome Resources disease annotations
Description: A cholangiocarcinoma that arises from the extrahepatic bile ducts.
Identifier: DOID:4682
Synonyms: carcinoma of extrahepatic bile duct; extrahepatic bile duct cancer
Parent terms: is a cholangiocarcinoma
Child terms with annotated genes: extrahepatic bile duct adenocarcinoma (4)
Evidence codes: IEA electronic annotation

Associated genes (1):
- Xpo1 (exportin 1): marker via orthology, IEA based on XPO1 (Hsa)

Further genes annotated to more specific terms (4):
Bap1, Pbrm1, Rac1, Slc7a5
